EEPD1
Homo sapiens, Enrichr library BioPlex 2017

Set type: proteins that physically interact with the named protein or belong to its complex
Resource: http://bioplex.hms.harvard.edu/

Genes (11):
- FSD1 (fibronectin type III and SPRY domain containing 1)
- FYTTD1 (forty-two-three domain containing 1)
- GJB7 (gap junction protein beta 7)
- ISG20 (interferon stimulated exonuclease gene 20)
- MED21 (mediator complex subunit 21)
- NCSTN (nicastrin)
- PCDHGC3 (protocadherin gamma subfamily C, 3)
- RSBN1 (round spermatid basic protein 1)
- SDC1 (syndecan 1)
- TIGD5 (tigger transposable element derived 5)
- TMEM185A (transmembrane protein 185A)
